GO0001741 xy body
Mus musculus, miEAA, miRWalk GO mature

microRNAs (4):
mmu-miR-24-3p, mmu-miR-124-3p, mmu-miR-758-3p, mmu-miR-541-5p
